Holliday junction resolvase complex
Aspergillus nidulans FGSC A4, Gene Ontology annotations

An endodeoxyribonuclease complex that resolves the 4-way DNA intermediates of a Holliday junction into two separate duplex DNA molecules. Can be branch-migration associated.

Identifier: GO:0048476
Synonyms: resolvasome
Parent terms: is a endodeoxyribonuclease complex
Aspect: cellular component
Evidence codes: IBA biological aspect of ancestor; IEA electronic annotation

Genes annotated directly (2):
- mus81: part of, IBA; IEA
- ANIA_06878 (uncharacterized protein): part of, IBA; IEA
